Set: PMC7411130 F3
Species: Homo sapiens
Database: Enrichr library PFOCR Pathways 2023
Study: PMC7411130
Set type: genes read from a pathway figure of a published paper
Resource: https://pfocr.wikipathways.org/

Genes (13):
C2, C3, C4A, C4B, C5, C6, C7, CD59, CD59B, CR1, MASP2, TCN1, VTN
